# MYB77 binding targets (part 2 of 3)

Organism: Arabidopsis thaliana
Source: Plant Cistrome DAP-seq (O'Malley et al. 2016)
Assay: DAP-seq on native, methylated leaf genomic DNA
Peaks: 27263
Target rule: peak summit from 1,000 bp upstream to 200 bp downstream of the gene start

Genes with a peak near their start, continued:
SNRK2.7, AT2G26790, AT2G10970, AT3G02930, SRO4, AT5G57910, AT3G46658, AT4G26120, AT1G07330, MSL9, AT2G04480, AT1G34095, AT2G47115, KMS1, AT2G02750, AT1G64020, AT3G22070, AT1G16100, AT4G22560, LCR7, IRX14, SKIP4, CIPK4, bZIP, AT4G18282,
CDC20.5, AT2G43890, AT1G05660, AT3G05440, POLD3, CYP5, GRF7, AT2G37555, AT5G07640, CIP4, CSLD5, AT3G15604, AT2G30930, AT3G11395, WRKY40, HTH, AT1G11200, AT5G40700, AT1G60505, AT1G60360, AT5G66240, AT1G67920, HAG2, AT5G14602, AT3G43990,
AT5G37840, GEM, NIMIN-3, AT3G25660, NSH4, MAF1, ALN, AT4G34360, AT1G05150, IAA19, AT5G01215, TRM10, AT1G31772, AT1G31485, ATB BETA, AT4G22110, AT5G61180, AT4G09880, AT1G74350, AT5G37320, AT1G76240, AT3G24614, AT1G14580, AT4G08410, AT2G37478,
BETA-OHASE 2, FMO GS-OX3, AT4G22230, AT1G04330, RLP50, AKR4C8, AT4G11350, AT5G18404, GolS4, HTA7, PRS3, WOX14, AT1G12470, AT4G19910, TPPJ, AT2G31550, AT1G57770, TRB1, BUBR1, CYP77A9, DEL2, AT5G44080, ELF4-L4, MCCA, APRR4,
ZIGA4, LUL3, AT5G25754, AT1G79090, AT1G47610, TRX z, AT3G56470, AT5G18650, NAXT1, AT1G65032, AT2G20420, AT4G35680, AT5G18490, AT4G01410, AT5G18630, MT2A, RUB1, AT1G22065, CHX19, ETO1, AT3G51135, AT3G10040, ABCB29, PDF2.1, AT4G25707,
PAO1, AT4G30540, AT2G04046, TAF4, AT4G32760, AT1G75388, AT1G06100, CYP71A18, AT2G29770, AT3G18295, FQR1, AT1G53950, AT1G20220, MYB109, QWRF7, NUDX25, GAMMA CAL1, PHT1;4, YY1, AT2G21500, AT5G53730, CHX15, AT3G29633, scpl10, AT2G35920,
ROPGEF6, AT1G28350, AT5G45790, TOPP7, GLIP2, AT2G39725, AT2G35480, AGL89, NOA1, AT2G44760, AT3G50780, AT3G17845, AT3G24230, AT3G49550, AT1G22730, KDTA, LTP4, FRU, CINV2, GCP4, IMPA-8, AT1G64050, AT4G30470, AT5G25625, AT2G03470,
AT5G14230, MCT2, AT1G28790, KAPP, AT3G54270, AT5G12910, SUVH1, AT3G48344, HSD3, AT2G47670, AT3G01850, AT4G21895, AT4G25692, AT5G18250, CYP81K2, FRA1, AT1G75600, AT1G11160, AT3G28580, AT1G13460, SYP131, AT3G44326, AT1G78990, eIF6A, RGF2,
AT1G29660, MYB45, AT1G77600, ALE2, AT2G18690, AT5G16090, AT1G43810, AT5G04780, AT2G47780, GLYR2, AT2G09990, AT1G13650, AT2G14080, CLE5, AT1G19980, FH3, AT5G03285, TRM24, AT1G67700, AT1G69900, AAT, AT2G37650, AT3G47660, CP12-3, AT4G08450,
AT1G22180, AT1G63790, TBL38, XTH8, AT2G19960, PDIL2-2, AT3G22142, AT4G21445, PRA1.A1, VAMP713, EMB2773, AT5G27889, scpl39, PSRP6, VPS34, AT1G27752, ABCB23, AT5G22860, MOS2, AT2G33705, AT4G24380, AT5G52540, AT2G37020, AT3G46170, RLP39,
RLP5, CYP71B24, AT4G30010, AT3G07340, PUM22, AT2G36470, C4H, SYP123, Mfl1, AGL41, AT2G44735, AT5G26800, AT2G42270, AT3G60780, SHB, AT5G16550, emb2394, WLIM1, AT1G72620, AT2G43390, ELM1, KICP-02, AT5G03220, RMA1, scpl50,
DEG3, AT3G11950, AT3G09890, PGGT-I, MYB29, ADH1, CRK, AT4G27875, AT1G18735, AT5G05310, AT3G52260, AARE, AT2G33190, ENT1, AT3G25750, PDE320, AT5G59060, AT5G19250, AT3G10439, AT2G19540, AT3G45500, AT3G61360, RPS19, AT1G66090, AT3G46810,
CAM5, TBL30, GASA4, WOX5, CRR21, NCED9, AT2G09388, NGA3, AT3G24200, AT1G54050, AT3G47840, AT3G51390, ORG1, SERPIN1, HA9, AT2G43261, AT1G20823, HIR1, AT5G53440, ABCG14, AT1G30670, AT3G02120, AT1G70750, OFP9, UND,
AT4G20830, AT1G12244, AT1G01355, AT1G77170, AT5G44820, AT3G19810, NPU, ARF2, AT5G25340, AT5G23750, scpl36, AT3G48960, AT3G60450, GLB1, AT1G79420, AT2G17845, DRG1, AT2G42300, AT3G09310, AT2G24280, AT3G49100, AT1G49610, AT4G26990, UGT85A5, ARF19,
PSK1, MSL10, AT1G55070, AT4G32870, CAND1, AT1G24330, GRX4, BGLU45, AT5G04860, AT1G19650, AT3G61930, AT3G48480, AT1G69800, AT3G12540, AT3G25805, AT4G13450, AT4G23120, AT5G07625, RFC1, AT5G64816, AT3G45580, MEE9, AT4G32950, AT5G15740, AT1G13910,
AT3G59923, ECHIA, AT4G03120, AT5G43660, AT2G29040, AT3G07440, SRF3, AT5G37050, AT3G15860, AT2G33006, ARF8, AT1G70000, ATSMC2, AT5G14440, AT5G40970, AT4G26040, AT3G16840, AT3G07030, AT5G57770, ZIP4, RACK1C_AT, AT5G66607, AT4G18070, RGF9, ACX3,
LBD7, WAG2, TPS8, ABR1, AT5G59990, Fes1A, NF-YC6, OZF1, AT5G01440, AT4G05220, AT2G17990, AT5G11960, AT4G35733, AT4G14530, AT1G05575, PAO5, AT5G60990, AT4G25920, AT4G16146, AT2G31425, AT3G52320, FADA, AT1G73600, BGLU17, CYP71B7,
PAO4, AT1G08050, AT4G11745, AT5G56745, AAE1, AT2G14846, UGP3, AT5G22670, AT1G35625, AT5G47130, AT1G11220, CHX21, AT1G74150, AT4G18330, FLS3, WNK7, AT5G36100, AT4G16800, PIN3, AT5G01110, AT1G50120, AT5G66650, AT2G23910, sks3, AT1G01250,
KNAT6, AT2G39865, AT5G57123, AT3G50390, RS2Z32, KAI2, AT2G02498, AT3G02890, AT5G28491, NF-YC4, AGL91, GOX2, AT1G47900, ICK5, ELC, ILA, AT3G57360, AT4G02210, PERK4, AT3G14580, AT3G24068, AT3G61320, AT2G14878, AT3G61829, AT4G26385,
AT2G37150, CPL4, AT5G20030, AT3G59080, iqd15, AT1G65352, GAUT15, AT1G29320, BBX13, AT3G43590, SAM1, AT5G44495, AT5G44600, AT1G54920, PDF1B, AT4G05150, AT5G52190, AGO9, MAF4, AT1G21320, AT3G13672, AT1G78910, CRK12, AT2G15327, CUC2,
AT1G44970, AT5G39200, ALMT1, AT4G39840, UKL2, AT3G45090, AT5G47090, RWA2, AT3G51270, AT1G34575, AT2G32130, AT1G09440, DUF8, AT3G59940, CYP71B31, SBP3, AT3G49900, AT2G27790, SNRK2.9, TPD1, AT3G46350, TUB3, SULTR3;4, REV3, AT3G09505,
AT1G56540, AT5G24210, AT5G27890, JAZ5, EXO70H7, AT5G34869, DFD, AT4G01650, AT1G61080, AT3G55080, AT4G24090, AT2G44304, PEN1, AT5G47510, DYW1, HPT1, ERL2, AT3G06600, AT1G22610, AT5G26680, AT1G64820, EXO70C2, ATN1, PPK1, NRPB10,
AT1G29500, AT2G23680, AT3G01311, AT1G10320, MBR1, AT4G24050, AT4G21010, AT4G09130, AT5G57290, SCAR4, APG7, AT4G11810, AT1G14550, IAA12, ATL9, AT1G73602, HIP1, NUDT21, AT5G09380, NS1, AT2G31110, AT1G76910, AT3G05155, DWA3, AT3G46280,
AT1G07840, AT4G14622, AT4G03113, AT5G15620, RAPTOR1, AT3G59170, AT5G39493, AT3G61950, ARA12, ABCI13, AT3G60320, AT1G13485, DAZ2, FHY1, AT5G15040, AT2G37610, AT5G44980, GRI, AT3G22600, NRPB9A, TET10, HON4, PSK4, AKR4C11, UREF,
NAF1, AT1G33230, AT2G23270, AT1G18390, NF-YB3, SUS6, AT5G43140, SYTC, AT5G03870, AT2G29780, RKL1, AT4G10220, AT2G26190, RBP47C', AT1G19970, AT1G49475, AT1G29110, AT4G15840, CPK17, YSL4, AT4G28990, AT1G78110, OFP15, AT4G11040, ABCG28,
AT3G07110, SRO1, AT1G78420, AT3G53890, PTAC16, AT1G26796, AT5G12460, AT3G42150, VPS20.1, AT1G75460, AT1G55630, AT4G12380, ASIL1, AT5G61390, PSAO, AT2G28105, AT2G15240, AT4G01230, PUM3, AT1G75570, AT5G37795, AT4G15830, AT5G06400, AT1G62120, AT5G50910,
AT3G46080, AT1G26640, AT2G17970, ADR1-L1, AT1G26290, AT5G59760, APX6, AT3G21490, CB5-E, PEX14, MINE1, AT3G27880, AT3G66654, EIF3A, AT4G10320, AT1G64583, AT2G35208, AT3G21690, AT5G07571, AT1G27050, PPC4, NOI, ATDUF1, AT3G07600, AT1G04680,
AT3G05620, AT4G09810, APL3, EMB3011, AO4, AT1G76065, AT2G27310, AT4G35980, AT5G05600, AT5G41401, RPT1A, AT3G57630, ATHXK4, AT5G23930, AT3G46310, MYB20, AT2G32905, AT5G26190, AT1G51410, ACD1-LIKE, BR6OX2, AT1G23037, CEF, AT3G08910, AT3G15930,
AT3G13740, TIC, AT1G71420, AT1G20150, AT1G06720, AGL38, AT3G58470, MBF1B, AT3G23740, AT3G60490, AT5G17350, UMAMIT34, NF-YB2, AT5G48675, TSA1, APS2, AT5G24316, AT2G14810, VEL1, AT5G35170, AT1G33430, AT2G35820, AT1G11060, SULTR3;1, AT2G19050,
NUDT24, AT2G33550, GSTU8, AT3G15120, TPK2, CYP705A8, AT2G35420, AtPOT1a, APS4, AT5G19150, AT4G13860, LSM8, GSTU18, AT4G32590, FDM1, AT1G07280, AT2G04700, AT2G43120, AT1G10000, AT1G67430, ATCSLB05, AT3G47100, AT3G21660, AT2G21237, AT3G55540,
AT2G38330, AT3G60700, RPP27, AT3G04300, AT4G31810, AT5G15940, AT5G19510, AT5G02811, AT4G12850, AT4G29110, SVL2, CSLE1, AT3G24600, AT3G12430, BLOS1, LAC16, MUB6, AT1G15320, AT2G25650, AT5G64130, AT4G31760, AT5G23600, AT4G22235, AT1G54410, HB53,
AT3G42050, AT3G04990, HPR, CYP71B34, RALFL11, AT1G22600, AT1G07476, FAP2, AT5G13760, ERL1, URH1, AT5G49320, AT3G07010, AT2G03110, AT4G20450, OMT1, AT5G34581, AT5G54550, RUS5, AT1G34060, AT2G17695, AT3G54160, Y14, AT1G08900, AT2G19060,
TGA6, AT5G03620, AT4G36210, CTF2B, AT4G17610, AT5G51180, AT3G20362, AT3G45242, AT5G52140, AT4G20480, AT1G53633, RSZ22a, AT2G38890, AT1G47540, AT5G43530, AT3G11100, AT5G63240, AT3G20800, AT5G62330, AT4G26005, AGL72, UMAMIT4, AT1G11960, AT1G12190, AT3G47890,
AT4G17840, AT1G29070, AT5G03510, ACA6, AT5G25230, AT5G15420, AT5G44320, AT2G23400, AT1G15180, AT2G44130, PYD1, MTP11, AT5G54375, AT5G48590, AT5G60945, YUC8, AT5G14990, AT1G62270, AT5G59330, ICK1, POR C, AT3G47910, AT5G46200, AT1G26762, FRO3,
RABB1C, AT1G27530, AT4G30150, AT5G56690, AT4G30100, AT1G72070, AT3G57700, AT1G70720, AT5G49260, GolS1, ABCG20, AT3G27027, AT1G29465, AT1G03106, AT1G06250, AT5G26260, AT3G10430, AT1G32730, DAF1, KUP11, SK5, AT1G30300, AT1G78060, AT4G15270, AT4G30910,
AT5G27810, DREB1A, AT5G08600, NFU3, WAK2, AT5G08010, AT2G42130, DCI1, AT2G34000, AT4G33170, GSTL3, TBL4, AT4G34630, GTE7, AT4G05030, TBP2, AT2G16990, AT5G61920, AT1G19835, AT4G19250, TT12, PGL5, AT1G64370, AMSH3, CYCA2;3,
AT2G15555, AT1G69760, AT3G59640, CLS, AT2G16790, AT4G26220, CPN20, AT2G37600, AT5G57170, AT4G19670, AT1G09794, NGA1, RRG, NPY2, AT1G80640, AT4G19370, AT4G12450, PMP, TRM17, AT5G19880, CLE41, AT5G65600, AT2G41830, AT5G65530, AT2G19920,
TRZ1, AT1G80910, AT3G01010, LCR55, AT4G18950, TTN7, PEX5, AT5G61620, AT1G31730, AT3G48420, ABCB24, Pnsl5, AT5G50070, BETA-TIP, AT5G03230, AT1G73510, STV1, AT1G80520, AT4G38940, AT4G11910, CRK14, ALDH5F1, AT3G03360, AT1G09870, HAI2,
EIF2 ALPHA, AT1G67640, AT3G01830, AT5G37290, AT5G63630, AT3G13335, AT3G08790, AT1G74510, AT4G01930, AT4G13130, AT1G04501, AT2G46170, AT4G19980, TFIIS, ROS4, AT5G58340, ECP63, PDX1.2, MIR172c, AT3G26085, OFP2, RGTA1, AT2G42780, AT4G14810, GSTF6,
TET13, AT4G05230, AT3G59490, AT5G17360, BHLH32, PUM6, AT5G43695, XK-2, ARF18, AT4G36530, AT4G16510, ASG5, ACX4, SNF4, AT1G10657, AT1G56350, AT4G31480, AT5G16870, BLI, AT1G48830, PANK2, PGM3, VPS25, CIPK18, AT3G19300,
GBF1, AT3G51660, AT3G06962, Pol{lambda}, AT5G17140, ADF5, AT4G17505, EXPA13, AT5G36240, POM1, AT1G10350, AT3G47020, MAML-4, AT5G32613, AT3G50651, PAG1, AT1G36320, AT1G01710, MIR395a, RHD2, AT3G26920, AT1G74990, AT4G26340, AT1G11210, AT1G20380,
ABIL4, IDL3, CCT2, AT1G08210, BGLU10, COR15B, AT2G24480, BOR5, AT1G54575, AT5G45760, AT1G34640, AT5G37480, ML4, AT2G43340, AT3G50850, AT1G03890, GH9A3, AT1G80780, VTI1B, AT4G02160, AT1G69210, AT5G11620, AT5G06520, SPPL3, AT1G32385,
AT2G14860, CPT, AT4G05080, AT4G18690, AT5G34780, KCS6, AT2G45320, RbcX1, AT1G11900, AT3G12410, MIR844, MLO1, AT4G31060, AT1G31920, Tic22-IV, SP1L1, AT4G27930, AT4G27700, AT1G77660, IQD13, AT3G14260, AT3G60961, AT3G48060, AT5G60800, HB28,
AT3G24080, AT5G39471, AT3G53950, AT2G17760, AT2G31560, AT3G27325, AT5G24050, AT4G01110, AT3G09410, AT2G29030, VMA10, AT3G63320, AT4G18460, AT3G01175, ORG4, FAP3, TEL2, DES-1-LIKE, AT1G53980, RTFL8, NAC090, AT5G61750, AT1G73090, TRX-M4, AT5G62840,
DPB, AT2G39518, TRA2, AT1G75510, TOC75-IV, TIFY10B, AT4G28181, VCS, IMS1, UVI4, CHX27, AT2G42930, AT5G60730, AT1G71690, AT1G15870, AT1G16515, CAF1b, AT5G02520, EIF4A1, SCL8, AT5G09630, AKR4C10, AT4G15970, AT4G10270, RBL10,
AT5G58480, AT5G02025, ACA10, AT5G52550, AT4G11355, AT1G35180, FHL, AT1G08110, AT3G56130, AT1G55680, HSP1, AT1G63330, AT4G10400, AT1G48170, AT5G03390, AT3G09450, TUB8, PUR2, AT5G41690, AT2G17020, CYP86A1, AT1G53420, AT5G59940, SDG35, AT2G11270,
AT1G45248, AT5G37760, AT4G14100, RPT2b, AT5G15175, AT4G25660, AT4G16650, FH4, AT3G58250, AT4G30410, AT3G55180, AT5G23590, FOP1, SNF7.1, AT3G53770, SSL1, PFD6, AT2G44430, YAO, AT5G56310, AT1G17230, AT3G21805, ZAT, AT3G09032, AT1G68526,
ERF13, AT1G18530, AT3G52460, NRAMP5, AT5G09975, AT2G34580, PAD2, MOS6, PAP23, AT4G15960, EXP3, AT4G37530, AT3G13510, AT2G44860, AT5G38920, UBC22, AT2G02515, AT3G23040, AT5G37485, AT5G45560, TOC159, LCR36, AT5G42591, AT4G18596, AT1G14950,
WRKY17, TCP12, AT1G67460, AT4G28140, AT4G26980, AT1G35210, MRD1, CPNIFS, AT1G17150, CLASP, AT1G51430, PR5, AT5G27930, AT3G09035, AT1G04850, AT3G11320, DNMT2, MIR157b, AT3G58180, AT4G30330, RIP2, PAB8, PHT3;3, ATSYP24, AT5G10200,
AGL99, AT1G52540, AT1G60783, AT5G28500, LTA3, ATU2AF35A, BSL3, AT2G33410, AT2G37362, AT3G51540, ELIP1, AT1G27210, AT3G29830, AT5G27290, AT1G11050, AT3G27340, AT5G13920, EMB2754, AT4G37250, AT3G17230, eIFiso4G1, VPS54, BOP2, AT5G37340, ARF16,
AT3G49142, AT5G49540, PFK4, ARAC9, MIR404, AT4G28380, AT2G17680, AT5G65380, TUB9, AT5G36300, AT5G25475, ABCB6, AT1G16740, AT4G26375, AT5G60240, AT1G03200, AT3G26922, AT4G16470, AT1G29000, AT4G18630, AT2G43180, AT4G36635, AT5G52500, XIF, UGE5,
AT1G63730, AT5G24460, ATGSTF13, AT3G18210, AT5G18500, AT2G46290, ATG8C, GC2, DAW1, AT2G34990, ADNT1, AT2G42920, ATSPO11-1, AT4G25670, AT3G49640, PUP11, AT5G14450, PDE331, AT1G04560, ACR3, THO5, AT3G06545, INP1, AT5G25010, AT5G05890,
AT2G42460, AT1G33530, ALB3, AT3G18870, cPT6, ASY1, AT1G25400, ATH9, CFIM-25, AT3G06980, AT1G11320, CSY1, AT5G60320, ABCG7, AT5G58920, CSN6B, FAS2, AT4G33585, AT1G64107, IDL5, bZIP48, AT2G40420, AT3G57970, AT1G20816, SPDS2,
DRH1, AT1G58007, AT1G35516, AT2G38070, LTPG1, FKBP12, AT1G66450, AT5G64380, TET16, D-CDES, AT1G30550, TDF1, ATG8B, AT2G43138, CWINV5, AT5G40500, AT3G62160, AT1G74140, AT1G73885, AT5G39220, AT5G62340, AT1G16250, AT5G08695, AT1G10140, AT4G18440,
AT5G44380, AT2G34355, RTFL5, AT1G48440, AT4G22635, AT5G17650, AT2G30362, CES, AT3G06778, AT4G11177, ATN, AT4G13965, MYB67, CHI, AT5G63280, CRR42, AT4G26485, AT4G18280, AT3G01015, LAP6, CRN, AT2G29830, AT2G01260, AT5G66370, AT3G58960,
AT2G42770, AT1G05430, AT1G68490, AT3G18120, MIR157c, GRL, AT2G20835, AT1G21420, AT5G18190, AT1G51370, AT5G06700, AT5G38840, AT1G73980, AT3G08980, AT5G54210, AT4G29200, AT4G21926, AUF2, AT1G06148, AT3G06520, AT3G61170, AT1G74400, ABCC1, AT5G37920, CRK31,
AT4G37130, AT2G44660, XTH19, GolS2, AT5G66816, AT4G00300, AT2G26970, CYP76C7, AT2G33140, GA20OX5, AT1G22885, 2-Cys Prx B, AT1G15120, AT2G22110, AT1G65870, AT3G62380, TT7, AT2G44210, AT1G10330, CW7, AT5G46870, DGL1, EMB1270, CAM3, AT1G18560,
SHM7, AT5G20260, AT4G32560, AT5G65100, OTP80, AT4G34035, AT1G48540, AT2G21960, AT1G06980, CYN, LHT1, AT4G37210, RECA2, LrgB, ACO2, AT4G14905, ARF11, AT5G66780, AT1G05870, AT5G48660, AT5G44500, AT5G03660, AT3G42970, ABCB12, AT4G20300,
BEN1, AT4G14200, MSRB7, AT1G18980, NAC005, XTH11, AT1G72960, AT3G46086, AT2G34590, IBR5, TWN2, CPK5, AT5G47700, AT4G28060, PYRD, AT4G37880, RABA4D, AT3G05560, AT1G47570, UGD1, AT4G01935, AT1G49470, HSK, DDB2, AT4G22940,
AT4G26670, AT2G34950, AT5G58530, AT1G26650, MUTE, AT5G38314, NAC6, AT2G43720, HIR2, AT4G32175, AT1G19110, AT3G48710, AT5G05210, PHYE, TL29, AT1G26090, GP ALPHA 1, MIR825, CAMS1, AT2G13430, AT1G52910, AT1G19840, AT4G36032, CENP-C, AT3G19890,
AT3G44450, AT3G22620, AT3G22030, AT5G07610, AT2G33300, G6PD5, AT2G38840, AT4G15810, AT5G23360, AT1G50350, AT1G78030, ELF4, AT1G05920, AT3G55070, AT1G19310, AT1G80440, AT2G13840, CBP20, AT3G04590, PRA1.A3, CNX5, AT1G75891, emb2458, HCF152, PPCK2,
AT3G28460, AT2G44250, AT5G41730, PDF2.5, U2AF35B, AT4G34300, AT4G32580, AT1G28500, AT4G18060, AT1G76780, AT4G00895, MBP2, AT3G30370, NDF5, POD1, AT1G16650, AT1G66310, AT4G14600, AT5G42610, AT1G22067, DIR1, AT1G50920, AT1G18745, AT5G13100, AT3G17520,
CYP715A1, ASP5, AT5G15190, AT3G50720, AGP16, AT1G64760, AT4G13710, AFB3, AT5G01260, AT2G23820, NAC077, AT4G23950, AT4G13780, AT1G67792, GH9B17, RBL7, SIS3, AT3G18180, AT4G28450, SCAMP4, TET15, NAGS2, AT3G45620, AT5G23540, AT4G16105,
AT1G73890, AT3G11880, AT1G23780, UNE15, AT4G33180, AT3G14340, AT4G20390, AT4G34560, AT4G20760, AT5G51470, DAD2, AT1G63830, AT4G27530, AT4G23740, HEC1, AT3G57500, MYB60, AT4G32924, AT2G15029, PGM, AT2G28600, AT5G37460, AT3G52285, PIRL2, FT,
AT5G54130, APA1, NAT12, AT1G19380, AT1G05450, NRPB1, AT4G18425, SBH2, RAC3, APL, AT2G24681, CBL8, AT2G18720, GRP16, AT4G14240, AT3G03140, FES1, TRM22, SLAH2, AT1G08120, GTE2, AT1G15600, AT3G16940, AT4G20770, AT1G16210,
AT5G10650, HINT 2, LTO1, WOL, EMB3012, BARD1, AT5G23330, ORTHL, AT2G30680, TRM18, AT2G32840, XT1, AT1G02810, ty2, AT1G63320, AT1G77880, RBP45A, AT3G46880, AT5G22545, AT5G17660, AT3G13560, ENODL18, LSH8, AT2G46490, PRR5,
AT5G60142, HSP17.6II, BLT, AT1G20720, VAB1, AZI1, GSTL2, AT3G47080, AT2G24340, AT1G79130, AT4G39290, AT4G14805, MIR166f, AT1G69630, CLPB4, ISU1, AT2G14692, AT2G31220, AT5G35735, AT1G10090, PTI1-4, EIF3B-2, AT5G53910, RBP47C, NUDX26,
OTP43, AT3G15810, AT3G58940, AT5G48140, AT2G27160, AT1G52600, AT5G08300, AT3G61723, CLE4, AT1G15850, AT1G77992, AT3G14220, AT1G59675, CALS1, AT2G25370, AT1G30350, AT3G56600, AT1G77580, HSP93-III, SNRK2.3, SLOMO, AT2G36480, CAB1, AT3G59930, LNO1,
PGAZAT, AT1G33710, ROC1, NF-YB1, AT4G15545, AT1G61200, AT3G44700, AT2G32870, AT5G05350, UBC35, AT2G22370, AT1G44770, AT3G13420, AT1G49380, AT4G36580, ATE1, AT5G22270, IMK2, AT2G05765, AT2G43870, TPC1, AT2G27420, AT3G27540, AT4G10970, AT4G10730,
AT4G23670, AT3G07190, AT4G10420, AT4G03260, AT4G37445, AT1G08160, AT3G60680, MLP43, AT4G10150, AT5G04980, AT2G23020, AT3G14430, AT2G20400, ATPQ, AT5G09540, CYP705A20, ARK3, EXO70F1, AT5G27010, AT3G24150, AT2G09970, AT1G49030, AT1G56345, CNGC10, SCRL18,
AT2G47790, LACS6, ILL1, AT4G05071, SEP2, LOG6, AT5G03490, AT5G05240, AT4G05310, AT4G26010, DEG14, AT1G68650, AT1G15710, AT1G76440, AT4G37022, AT5G02090, CYP72A8, AT5G60750, PHOS32, AT4G25020, AT5G04690, HCA2, AT5G10890, B120, AT4G02010,
AT3G21330, AT4G16100, PFK3, ACS9, AT5G46380, PDCB4, AT5G44040, CHX3, AT3G13228, AT1G30640, AT1G66070, ESP3, AT3G17570, AT5G37620, AT5G27920, AT2G33280, BOB1, AT5G25080, SSP4, AT5G16730, AT1G58037, ALA3, EMB2765, AT2G22610, AT3G42550,
AT1G21810, AT4G21216, AT3G43829, SK3, BT2, AT4G19860, AT5G32450, KP1, AT4G11211, AT5G51380, TCP15, AT2G24683, AT5G42570, AT5G35690, MGT10, AT1G21327, AT5G10590, BAT1, AT5G03850, PRHA, AT4G00905, AT5G60530, AT3G41979, AT1G30755, AT3G48208,
AT4G34880, MORF1, NRPA2, AT1G76290, AT3G47090, AT3G57890, AT5G10400, AT1G66100, ZAC, AT3G07170, AT2G33400, AT2G31670, AT5G16160, AT1G58280, CNBT1, EMB2786, TT8, AT5G22730, SNAP29, AT5G14980, AT3G20590, CaS, AT4G29600, AT2G27535, BIOF,
MES7, AT1G12330, SYN4, AT4G15242, ACS7, AT3G46260, AT3G53980, CCB4, AT3G58320, HLL, AT4G10780, UBC32, AT1G48330, AT4G16745, AT4G22214, YUC11, AT4G09965, AT3G05230, AT3G02960, AT4G08868, AT3G50160, AT5G19930, RPA, AT4G02760, DI19,
AT5G39520, AT3G59460, SIC, AT4G36268, ORC2, GSA2, AT4G12830, AT1G05980, AT3G13898, TGA10, AT5G52150, AT5G08420, AT5G17900, AT5G52690, SERK1, SUC9, MK, CB5-B, NOXY2, AT5G53486, AT1G11360, AT4G24370, AT2G21430, MAPKKK5, AT5G23900,
PMT6, AT5G22794, AT5G51250, AT4G28020, AT3G16600, ZF1, SDG4, CYP71B6, A/N-InvD, AT2G29820, AT3G01325, AT3G63020, BASL, IREG3, EIN4, AT3G10350, SFH3, AT5G67430, AT1G10652, AT1G21540, OEP37, AT2G20690, AT1G65070, EMB2771, AT2G06002,
AT1G66910, AT2G22795, AT5G48460, AT3G18250, AT4G13170, AT2G01240, AT4G36245, ETG1, AT4G26170, EDL2, AT3G50180, AT1G02190, AT1G54020, AT5G65480, AT3G48460, TUB4, AT1G23670, AT4G17280, AT1G80380, AT3G47348, WRKY8, CYP711A1, RLP14, AT2G40920, AT1G34580,
AT1G62850, AT4G17975, COX19-1, AT2G37780, AT4G31880, TOM20-1, AT2G42835, CDKC;1, AT1G63055, WIT2, AT4G09649, MIOX1, CYP81D5, ARA1, HB-7, SGR9, MCA1, CLT1, AT2G25640, AT5G07650, ABCB25, AT5G35950, AT2G40020, HEMG2, AT3G51500,
SCRL23, AT2G31410, AT3G13930, SRF2, AT3G11490, AT1G22980, AT2G33520, AT2G03700, AT5G35430, CYP71B8, AT2G14378, AT2G20562, PAP3, AT1G50220, MIR169n, AT1G80130, MYB62, AT3G02250, AT1G24610, CESA5, AT3G12860, AT5G50930, AT5G11940, GBF2, AIG2L,
BI1, AT4G12190, AT4G05430, AT1G51745, AT1G44890, AT5G49220, PHT4;5, AT4G25680, RWP1, AT5G47635, AT1G74780, LHB1B2, UVR3, AT5G02435, AT2G41330, AT4G30180, DCP5-L, TRM9, AT3G08490, AT2G43440, AT5G10960, AT1G46984, AT1G25240, AT3G61560, AT4G00290,
AT1G44920, AT5G18400, RHM1, SDH1-1, GPAT8, SYTD, MTA, PKS2, AT1G06002, AT3G01430, SCO3, AT5G65400, DAZ1, MOD1, EER4, GSTU19, UBQ13, MEF9, AT5G07870, AT4G05380, AT1G11010, AT4G39470, CAT2, AT1G58248, AT1G08670,
CRK32, AT5G12850, NF-YC8, TBL12, STI, AT5G03010, AT1G30050, AT1G11410, MYB39, AT2G23118, AT1G13635, AT1G69485, AT1G77885, AT1G75800, AT4G17370, CPC, AT5G22355, GASA2, AT5G19850, MAPR3, AT1G65030, AT4G34090, AGL49, TPR10, AT3G45470,
BCB, AT1G15330, AT2G24960, LIL3:2, AT5G16960, LRX3, AT1G73920, AT1G67035, AT4G26030, RAD51C, AT1G76170, AT5G07600, PFA-DSP1, AT5G17160, AT2G11405, EXPA14, WIP2, EXL2, HB17, AT1G24485, SSE1, AT3G46710, DAU1, ACT12, AT3G01210,
FLS5, AT1G18280, GSL10, ACA9, AT4G36590, LACS2, GH9B8, AGP1, SKP1, AT3G04960, GRF12, LAS1, AT2G03350, AT5G41170, AT3G02860, AT2G36810, AT4G39970, AT5G10525, TRFL1, AT1G10660, DAR4, AT2G16380, PELPK2, PAD1, AT1G13920,
BPM3, EDA30, IRE1-1, AT1G02410, LIG6, GPT1, UMAMIT24, IQD30, NVL, AT1G01980, PERK5, CYP71B30P, MYC3, AT3G05920, AT1G77230, AT5G28320, TOM7-2, AT2G30300, RLK902, TET9, AT5G56570, PROPEP3, AT4G38870, AT3G18150, PLL4,
NADP-ME2, AT4G22470, AT3G04360, AT5G55340, ASG8, AT1G44780, AT2G14910, AT5G09310, AT5G42060, AT5G49140, AT3G43430, AT2G40270, BASS2, AT2G37070, CFM3B, SLP3, AT1G52905, AT2G24834, ABO1, LAP2, AT3G50840, CIPK9, MUS81, AT3G10250, AT1G05220,
BHLH100, AT1G74470, AT1G64100, UBC7, AT1G63600, AT1G68960, SPK1, AT5G04000, AT5G59900, ELF6, LEW3, AT5G04320, AT5G14730, AT5G58490, AT5G60548, AT4G19470, AT5G12040, AT5G52050, MIF3, AT5G53451, AT5G60280, AT1G31875, AT5G02960, OFP16, HTA13,
PP2CA, BUB3.2, AT5G40190, AT2G44030, AT5G54360, AT5G18730, COX10, AT4G35850, AT1G69710, WRKY69, AT5G25430, AT1G67390, AT4G38380, SS1, AT2G17030, AT3G04550, DGR2, AT2G36980, AT2G03010, AT1G02770, RLP51, AT5G54860, AT3G49725, AT2G35470, ITPK4,
PROPEP6, AT4G27570, AT2G43745, AT4G26582, DRP4C, AT1G79720, BGLU18, CNX1, AT5G61630, GAF1, AT3G56460, LOS2, EMB3129, AT5G45410, AT3G15550, AT1G68070, AT1G76220, PSRP3/2, HB30, MIR400, IGPD, AT5G59500, AT5G18160, AT3G44620, MYB14,
AT5G14130, RPSAb, AT2G18340, REV1, AT3G42950, AT5G62865, AT5G23700, AT2G47310, AT1G48360, AT1G33811, MFP2, AT3G27809, AT4G12150, AT5G22070, AT5G60980, AT3G19508, CLE9, RALFL18, AT3G45200, AT4G10603, AT4G17100, AT3G14452, AT2G30230, AT5G05965, SAHH2,
AT2G45360, RPA32B, AT1G55210, AT5G51780, AT5G17250, AT3G22053, AT4G28300, MBD9, AT1G07025, RPS28, AT1G20967, AT1G09932, CXIP1, AT3G45638, AT3G51360, AT3G48980, AT3G02190, AT4G24880, MIR163, IAA14, AT3G18050, ATR2, AT1G16520, KEA6, AT2G43137,
AT5G02970, AT3G05640, EMB1075, AT1G55770, AT1G33850, SNAP33, AT3G09430, AT4G22630, AT1G52530, LpxK, AT4G28652, AT5G49200, AT2G47530, TIFY7, PLDBETA1, ERF104, CRK3, AT5G15510, AT1G05020, AT1G53935, AT3G21530, AT5G47340, TOC132, IMPL1, AT1G20300,
AT4G17140, AT3G62735, SCL5, AT2G30740, AT1G49420, MTO3, AT3G62400, CML43, MIR393b, AT1G02460, AT5G12880, AZG2, CSLA02, AT1G58390, AT3G06130, AT3G44400, AT3G02200, AT2G32350, AT2G16595, AT1G74460, AT1G16220, LST8-1, AT1G66110, AT5G14770, GPAT3,
AT5G46650, STRS2, AT3G27400, VRN5, AT1G14270, AT5G02830, SUR1, AT1G78890, AT5G34828, AT3G56920, PAS2, AT1G70990, AT1G48400, MYB54, AT1G70640, NTMC2T4, AGT3, PLP4, AT4G19191, CEV1, AT4G33080, UBQ10, AT1G10865, AT-P4H-1, AT1G22890,
AT5G66430, PYR4, AT2G36860, AT3G54000, AT3G09405, AT2G10950, BTI3, NOV, AT2G14115, AT2G47640, AT1G22550, AT1G49015, AT1G24350, MLP34, STK, UMAMIT1, MIR169m, AT4G09340, AT2G31610, AT3G11250, AT3G03890, PCAP1, AT3G07760, AT3G19020, AT3G10440,
DSK2, GAD3, AT1G63057, BEH4, MYB107, AT2G43930, AT4G21950, CHX9, AT3G32920, ACHT1, AT1G32583, PEPR1, AT4G31875, AT3G25572, AT2G27980, AT1G27120, AT4G24790, CPR1, AT4G35730, AT1G47530, AT4G38660, FUR1, AT3G52302, AT3G11780, AT4G26830,
AT5G08750, MLP-300B, ACP2, AT3G24690, RRA1, AT3G50200, AT4G01150, AT3G02650, AT1G50750, AT5G57950, TUB6, MEF8S, F3H, AT5G06330, AT1G12805, AT3G22910, AT4G25550, AT4G39040, PAP24, AT1G61260, MBD13, AT1G78640, EIF4B2, GH9B14, AT1G47497,
GPP1, IOS1, MIR823, AT3G59630, MSRA5, AT5G58330, TET12, AT2G34890, GRF8, AT3G15040, GLX1, LOG3, MPK2, AT3G50790, AT5G37940, AT3G50350, AT4G26060, AT5G03480, AT2G17300, AT5G07490, RLP55, AT1G33615, AT1G79640, IP5PII, AT5G48775,
IDD4, SCPL19, AT5G57970, VDAC5, AT5G50100, AT5G27470, AT3G44280, ACA4, OPT1, PDE149, AT3G27040, AT2G02730, LysoPL2, AT2G23755, AT5G37490, AT4G31830, NF-YA6, PPR2, AT5G09770, AT5G64600, AT4G16040, AT2G21235, AT3G43520, WRKY65, IQD3,
TOP3A, SPP, AT2G40520, TMT3, AT2G17033, AT2G19220, AT1G73050, SOUL-1, MYB66, AT5G62910, AT4G17350, AT2G21250, AT3G19310, AT3G53040, AT3G44970, AT2G23690, AT3G59470, AT1G19200, AT5G60335, AT3G59740, AT3G14700, CYCA1;1, GTR2, WRKY25, DGD2,
AT3G45810, GSTU3, AT3G50895, AT3G49820, RING1, ATXR6, AT4G31310, ARFA1F, ENODL22, AT3G17800, AT2G43371, ROPGEF1, AT2G42730, PIA1, AT3G62710, AT1G07080, AT4G11310, RALFL22, AT1G75200, AT2G19710, AT3G48550, TBL2, AT3G02740, CCD7, AT1G16790,
ELF7, AT5G54215, NAC080, AT3G06142, NFU4, MAD2, AT5G13181, AT2G04800, CYCB2;2, AT5G28400, AT4G22217, TPS21, HAP2, AT5G19730, XTH18, QWRF8, AT4G23730, AT2G32070, GDI, HEME1, CXE13, CLPR1, AT3G11860, AT4G13030, AT5G64572,
AT1G12665, AT1G69460, CYCB1;3, UBC5, ATL8, GONST1, AT2G13960, AT2G38780, AT1G16450, RGF7, AT5G41420, AT3G20680, AT1G06630, AT4G31895, AGO2, TCP17, ATPI4K ALPHA, CSLB03, AT1G45688, AT3G48298, CYP97A3, AT5G52420, AT1G61097, AT2G33890, AT1G05320,
DBE1, AT1G50180, arpc2b, GRIK2, HON5, CYCB2;1, HIS4, AT1G34844, AT3G26590, AT5G26610, IDD2, AT5G35930, RAN4, SAC3C, AT1G21670, NRPB8A, UGT85A3, AT5G08430, SSR16, AT1G33930, AT1G48730, B160, AT5G37540, AT4G05340, AT1G05350,
AT5G08450, AT1G21928, MDP40, MVD1, AT5G25020, AT1G50670, AT2G25565, AT1G04880, SKIP2, AT3G10030, AT1G01500, AGD7, AT2G40004, AT5G04270, PPR336, AT3G15290, Haspin, AT1G78250, AT5G61610, AT4G18810, AT5G22820, AT1G52870, AT4G26701, BGLU19, AT5G26600,
CINV1, AT5G58840, SWEET1, AT1G52315, AT3G56260, PHS1, CYCD5;1, AT1G74370, BT4, AT2G18240, KOM, AT1G79160, AT5G61300, AT1G44125, AT3G60560, PSK2, AT5G19800, AT5G37410, AT1G80000, emb2444, AT1G32585, AT3G50420, AT2G14045, CUL3, AT4G18580,
ftsh7, AT2G36600, AT3G52700, AT3G31068, AT5G10910, IPK2a, AT4G22666, AT4G31360, PAP9, AT5G60710, AT2G03750, CYCB2;4, VGDH2, LPLAT2, RABB1a, GTE8, TBL11, AT4G33120, AT3G06590, AT2G35290, OPT8, ATA1, AT2G29654, AT1G79010, TET4,
AT4G13550, MMD1, AT3G45710, AT4G22592, AT3G58440, AT2G04930, PHB5, AT3G59695, RPL21C, AT5G42330, AT2G25270, AT2G46375, AT1G60690, AT5G41350, AT5G64010, AT5G64400, NFU5, AT3G50925, AT4G13590, AT4G29033, SP1L2, AT5G53588, AT5G55125, IPT9, AT5G18990,
AT5G06830, AT1G11040, AT3G45660, AT1G67590, AT4G01400, MYB52, AMY3, STP4, AT3G22010, AUR3, THY-1, AT2G03260, AT5G24810, NEK2, ATX1, KPHMT1, ABCG19, NF-YC2, AT5G56075, AT4G39600, AT4G05360, GATL7, KCS18, AT1G23890, AHA10,
PDX2, AT5G51740, CML38, NAC023, AT1G58320, PA200, AT1G77060, IQD23, UGT84A2, AT5G54020, RRP4, AT2G34040, AT3G56360, AT4G14190, AT4G15140, BS14A, EIR1, AT3G15280, AT3G63050, AT1G18550, BAM2, PRR9, RIN4, AT3G24535, AT2G28570

Family: MYB
Product: myb domain protein 77
GEO sample: GSM1925473
